double-strand break repair via homologous recombination
Candida parapsilosis CDC317, Gene Ontology annotations

The error-free repair of a double-strand break in DNA in which the broken DNA molecule is repaired using homologous sequences. A strand in the broken DNA searches for a homologous region in an intact chromosome to serve as the template for DNA synthesis. The restoration of two intact DNA molecules results in the exchange, reciprocal or nonreciprocal, of genetic material between the intact DNA molecule and the broken DNA molecule.

Identifier: GO:0000724
Synonyms: HDR; homologous recombinational repair; homology-directed repair; HRR; Rad51-dependent recombinational repair; Rhp51-dependent recombinational repair
Parent terms: is a recombinational repair; is a double-strand break repair
Child terms with annotated genes: double-strand break repair via synthesis-dependent strand annealing (3)
Aspect: biological process
Evidence codes: IEA electronic annotation

Genes annotated directly: acts upstream of or within, IEA (9):
- SMC5 (DNA repair ATPase)
- RAD1 (ssDNA endodeoxyribonuclease)
- MRE11 (MRX complex nuclease subunit)
- CPAR2_101090 (uncharacterized protein)
- MCM6 (MCM DNA helicase complex subunit)
- CPAR2_402350 (translocase)
- MMS21 (SUMO ligase)
- RAD51 (recombinase)
- CPAR2_603660 (uncharacterized protein)

Further genes annotated to more specific terms (2):
- DLH1 (recombinase)
- MPH1 (3'-5' DNA helicase)
